glutathione metabolic process
Escherichia coli K-12, Gene Ontology annotations

The chemical reactions and pathways involving glutathione, the tripeptide glutamylcysteinylglycine, which acts as a coenzyme for some enzymes and as an antioxidant in the protection of sulfhydryl groups in enzymes and other proteins; it has a specific role in the reduction of hydrogen peroxide (H2O2) and oxidized ascorbate, and it participates in the gamma-glutamyl cycle.

Identifier: GO:0006749
Synonyms: glutathione metabolism
Parent terms: is a modified amino acid metabolic process; is a sulfur compound metabolic process
Child terms with annotated genes: glutathione biosynthetic process (2); glutathione catabolic process (2)
Aspect: biological process
Evidence codes: IBA biological aspect of ancestor; IEA electronic annotation

Genes annotated directly (5):
- yfcF (glutathione S-transferase YfcF): involved in, IBA
- ggt (glutathione hydrolase proenzyme): involved in, IEA
- yibF (glutathione transferase-like protein YibF): involved in, IBA
- gss (fused glutathionylspermidine amidase/glutathionylspermidine synthetase): involved in, IEA
- gor (glutathione reductase (NADPH)): involved in, IEA; IBA

Further genes annotated to more specific terms (3):
- chaC (glutathione-specific gamma-glutamylcyclotransferase)
- gshA (glutamate--cysteine ligase)
- gshB (glutathione synthetase)
